GATA3 (GATA binding protein 3) (part 8 of 9)
Homo sapiens, GTRD 20.06

Method: at least one ChIP-seq meta-cluster of the factor in the promoter, -1000 to +100 bp from the transcription start site

Bound genes, continued:
RBM6, COMMD2, GRIK1, LOC105379340, YJU2, FBXO32, RAB17-DT, FAM76B, LOC101929532, URAHP, SECISBP2, AL121759.2, ENSG00000214288, RNU6-406P, TUBD1, ENSG00000228702, AP001269.4, WIZ, AC092941.2, DTL, ZEB2, CARD10, ENSG00000279179, ENSG00000227702, MIR32,
EPB41L4A-AS3, FBXW5, AC022007.1, ZYG11B, ENSG00000283228, IMP4, RPS7, LRRC8C-DT, LINC02632, NEK3, SPECC1, AC009088.3, PIK3CG, XIAPP1, DDX20, NOG, NLRP3, RNF157, PAXIP1-DT, TRAJ28, CLDN1, FAM227A, BRCA2, LINC01849, ENSG00000278898,
PGAP2, ENSG00000255966, RNU7-38P, AC233992.3, PLCH1, LOC102723701, C1DP5, RNU6-304P, KGD4, GNAQ, AC097713.1, AL355001.2, HDHD2, SPATA20, COQ6, MSH6, TMPPE, KLHL28, SMARCB1, ENSG00000224361, MT-ND3, KLF3, AC073321.1, MIR186, CHORDC1,
NAALAD2, SLC4A4, MIR3613, ACAT1, IL9RP4, ZHX2, C1orf35, SCN5A, KIFAP3, AL163953.1, UBA3, DEPDC4, DENND3-AS1, ESCO2, AC245052.1, HNRNPA1, LZTS1, LINC01124, ZNF544, CCDC9, RNA5SP293, CD1E, CHMP1AP1, HAGH, MKNK1,
RN7SL368P, ENSG00000280139, ZNF837, SLC25A24, PIK3R5, AC091152.2, PSMA1, CLN5, TM4SF19-AS1, RNU6-603P, RNA5SP525, CASP8AP2, CHLSN, HMGCLL1, AC073023.1, RPL7AP4, ATP6V0CP3, HMGB1P35, WDR12, GAR1-DT, DHTKD1, ENSG00000248903, C6orf52, RND2, POU2F3-AS1,
ENSG00000280193, HMG20A, BNIP3, ENSG00000255606, AADAC, ADAMTSL4, RBM33-DT, AC026462.4, CHCHD2P1, AC092673.1, RNU7-60P, SLC35B2, TTC8, AP001172.2, IER2, LINC01742, ENSG00000239559, NPFFR2, PACSIN1, PRXL2C, ZNF557, ENSG00000249226, ARGLU1, HYOU1, SOS2,
OR13C6P, PEX11A, AL033381.1, EFHD2, LINC00687, KRT73-AS1, SELENOH, ENSG00000247570, MARK2P5, SUPT7L, NEK11, COL19A1, WNT10A, MT-TM, MRPS23, ARFGAP3, MTNR1A, AGO3, TMEM80, FUNDC1, CEP44, GAB1, ENSG00000267533, AP000997.2, ENSG00000267149,
AC011595.2, FAM3B, AC138932.5, PIEZO1, CEPT1, PHB2, AL158211.3, RPL5P33, AC022182.1, ENSG00000228450, UTP15, ZNF182, ENSG00000251450, FAM221A, AASS, RPL7P30, HTT, EEF1A1P8, ITGB2-AS1, ENSG00000271361, HERC6, EAF2, ENSG00000257900, LOC102723834, AL133551.1,
PRAF2, DNAI4, DENND10, MIR4328, PSME2, ZNHIT6, TRAPPC8, AC126768.1, ENSG00000224671, CDC23, MRPL16, OR1AB1P, ENSG00000214289, ORMDL1, ENSG00000116957, TRAV32, CYTIP, MPDU1-AS1, ITPKB-IT1, HOXD8, RAB30, AC005618.1, HNRNPUL2-BSCL2, ENSG00000179277, MPIG6B,
PIM2, ENSG00000196826, CD81, AL355075.3, USP19, ENSG00000272869, NTAN1, AC002368.1, CHRNB4, APOO, AC013437.1, SVBP, KCNJ5-AS1, LDC1P, ENSG00000283515, PPP2R2B, CRNKL1, SNORD56B, GAPDHP22, SNORD14E, STX8, VIM, ZW10, ALDH1A2, SH3BGR,
RNA5SP18, VSIG10, ENSG00000236318, GPX5, RN7SKP175, DGUOK, PINK1, AC025521.1, ENSG00000272647, PEX14, C1GALT1C1L, CBL, KCTD19, ENOX2, TM9SF4, GUSBP2, HSPA5, RNU6-1208P, RNA5SP22, ATOSA, CORO7-PAM16, AC132872.1, MTHFSD, AL596244.1, ENSG00000179038,
ENSG00000272994, SCAF4, RHPN2, AL162151.1, LOC124900229, AL031123.2, BBIP1, PRAME-AS, ENSG00000238021, ENSG00000257287, MORC3, DVL2, SAMD4A, PRKDC, MTCO1P3, RRAGA, AL034376.2, GSTK1, XPOTP1, SUSD3, AL357558.1, FEN1, SIK2, ALG9, ENSG00000258690,
NEUROG2-AS1, PAIP1, ZNF395, PHF11, KHDC1, LINC01820, REXO4, ENSG00000233529, WDFY3, PDLIM5, PSMD11, LINC01679, SPSB3, MIR6841, ZNF425, LINC00602, NME7, ENSG00000226183, BTG2, ENSG00000245112, L3MBTL2, ARID3A, ENSG00000235822, WASF1, RNA5SP140,
WDR11-DT, CNST, RCE1, HEPN1, SUPT3H, LINC02325, CDH17, FAR1, HPN, ESRRG, PTPRU, MED28-DT, AL133343.1, U47924.2, CEP85L, PET100, TNNI2, CCNC, ENSG00000267477, ATRAID, RNU6-1069P, LRRCC1, RBM15B, UPF3A, NDUFV3,
SCRN3, LINC02577, MAP1A, MIR181D, LOC124900235, AL844908.2, SELENOT, POLR2G, MIR4637, NDUFAF3, EXOSC2, TNFAIP8, RITA1, GPR160, SMIM14-DT, SOCS3-DT, SLC30A8, CYSTM1, KIF21B, ACBD7, PDS5B, ENSG00000236936, CH25H, STAT5A, RPL21P19,
ACYP1, C17orf114, CCDC91, AP000547.3, ANAPC13, PCGEM1, ENSG00000278200, BRD2, RN7SKP111, LOC124900439, RETNLB, CAD, AP3S1, RP1, ENSG00000274086, ZRANB2, AC096745.2, AP000345.2, LTBP4, MRPS16, HSD17B3, LOC105370906, TNKS, ENSG00000272459, MIR5707,
ENSG00000283142, ENSG00000272172, ATXN7, XXYLT1, MIR191, C5orf63, FLT4, CNOT3, SH3BP4, CR848007.1, ITPK1, CENPO, ENSG00000064489, NBPF25P, CYGB, TUSC2, NUP37, MCM8, NUTF2P6, ENSG00000253929, RNU6-954P, CCDC157, ENSG00000214593, CBR3, ENSG00000275437,
ARPC4, ARRDC1, RNU6-1141P, VPS72, CDC42EP4, GAPT, UBE4A, STAG3L5P, RNU6-243P, MLF1-DT, TSHB, IGSF3, EZH1, EXO1, BMS1P4, AHCY, ATF6, SAP18P3, DPCD, CCDC146, AC005342.2, PTPRD-DT, RPL34P23, ANKRD33B, OSER1-DT,
UPK3B, LINC00706, ENSG00000236056, PBRM1, HAUS4, HDAC9, GCNT2, RNU6-1105P, WDR54, ENSG00000254275, ARCN1, LINC01776, MIR3928, ENSG00000259404, ESRRA, TBC1D2, TADA2A, HSPB2-C11orf52, ENSG00000270790, AC090912.1, ENSG00000269590, PTER, ENSG00000269998, ZNF577, ENSG00000258462,
C6orf120, AL078587.1, MIR548AC, SLC25A4, ELF5, PDXDC1, DNMBP-AS1, PDLIM2, PYDC1, CCDC190, ENSG00000259441, SGK1, ZNF106, ZIC2, RACK1, ENSG00000279259, AL008718.2, PILRB, RPL26P5, ESR1, KLHL38, APTX, LINC02723, PEPD, PGLYRP2,
MIR550A2, SMG1P5, ITGAL, ENSG00000259579, AKT1, FCRL6, RPRD2, RIPK2, ZNF451, PIPOX, TNFRSF10C, RNU6-23P, CDYL-AS1, COPS8-DT, AC114271.1, GLUD1, ADSS2, ENSG00000225264, SLC44A3-AS1, ENSG00000233263, UGT2A3, COMT, TMEM72, AC027237.4, PTPN9,
LAYN, SNORA81, PSD4, SMARCD2, AC145207.2, AL161937.1, RAMAC, AL353801.3, OSMR, WARS1P1, LOC124904917, CALB1, ENSG00000260302, ZFX, GPRIN3, AC105020.6, ZNF148, ENSG00000225185, ELOCP18, ENSG00000282870, GRINA, DENND5B, PHF5A, DMKN, PRKAG2,
FPGT, LMTK2, IL1R2, LATS2, C1QTNF9, TEX14, LOC124900332, TRIAP1, GTF2IRD1P1, RBM5, ENSG00000270781, RPH3AL, C21orf91, CFLAR, PRELID1, OSTCP2, CNTN2, MED12, NPM1P36, ENSG00000279369, MAP3K3, DYNLRB2, LGSN, ISCA2, AC017083.1,
FBXO11, MS4A1, AC107884.2, FBXL20, PABPC1L, LOH12CR2, AP003174.1, ORC2, STARD5, NOL3, UPK2, AC007656.2, ENSG00000235685, U2SURP, KAZALD1-DT, AC019211.1, ATP11B, PRDM10, AIP, CREB3, ENSG00000229666, CD55, HUS1B, ABCC5, BMAL1,
LIPT2, ZSWIM4, IGKV1-22, AL133320.2, NPTN, UBQLN4, FAM151B, C16orf95, KIF2C, PDCD2L, UBE2V2, LOC124905065, ARHGEF15, CFLAR-AS1, YKT6, NLRP1, PHGDH, ENSG00000203441, NDNF, ENSG00000258186, AC015961.1, KPNA4, AC012557.2, MDH2, USP34-DT,
TSPAN6, NPHP1, EBF3, KTN1, PLD1, PEDS1, LIMA1, GPAT4, WDR24, PLA2G4A, NUP107, ALG2, CREBL2, ENSG00000188646, AC018529.1, TRAJ38, ENSG00000215440, RHOBTB2-AS1, AC016257.1, GPR148, TMEM52B, CAND1, RNA5SP274, ENSG00000283472, LYRM4-AS1,
NDUFAF6, SLC35C1, WSCD1, ENSG00000281501, LOC124903074, AL118522.1, ENSG00000241721, AC003685.1, AC087311.2, LUC7L, XXYLT1-AS2, MATN1-AS1, HSD17B12, INCENP, MIPEP, KBTBD11-OT1, RN7SKP295, ENSG00000267733, B2M, SGTB, SMIM29, ERLN, RNF32, OXSR1, RHBDD3,
TRIM28, IL21R, CA5B, AC093072.1, REG4, AC005342.1, OR1R1, MIRLET7A1HG, MPG, AC005529.1, MIR4492, ZNF280B, RIPOR3-AS1, AC068724.1, DCANP1, PCDHB7, MESD, LOC100131939, IGF2BP3, RN7SKP126, GM2A, FHOD1, OR6U2P, GTPBP3, LOC105371240,
LOC100420423, ENSG00000254262, TRAF2, EEF1D, SAP18P1, GPR4, RNU7-54P, TP53INP1, DNAJC8, RACGAP1, ITM2B, ENSG00000230155, KMT2E, PPWD1, UMODL1, CSTBP1, LINC01322, MMP11, RNU6-724P, TNKS2, AC100861.2, LOC124901582, RPL14P6, MFAP3, AC010280.1,
TMEM123-DT, MIR30A, EIF3B, MIR6853, ZNF205, ITPKA, ESPN, P2RX7, FBXO6, RER1, ENSG00000235628, SULT1B1, SNHG17, MED16, UFD1, TH2LCRR, PCYT1A, NBPF15, MAP3K4-AS1, MIR106AHG, HSPA4L, CRYZL2P, BCAS4, TOPBP1, SCAMP2,
ANKRD42, RNU6-107P, DGKH, SMS, ARID5B, AC009163.4, AC012081.1, MCC, RBM11, IDH3B, DSP, LINC02343, PAAF1, ENSG00000239926, AC106738.1, CNTN3, LINC02044, MIR1295B, BMP1, USP20, ENSG00000236044, ZNF81, PART1, MAPK9-DT, ATOSBP1,
AC005920.1, SEMA6B, BTN2A2, MIR548H3, ENSG00000243300, AC018761.3, CRABP1, TBX1, RBL2, FBXL16, BRD3, ENSG00000275948, LANCL2, RLIM, VAMP8, TP53BP2, ENSG00000258653, SRRM3, DNAJC18, PPIF, PRKX, ACP7, MVB12A, CEP95, IFT38,
LIPM, FEV, MTND4P25, MIB1, NPC1, PIERCE1, ENSG00000253395, NEIL1, KCNJ10, STAG3L4, SLC35A1, MICOS10-DT, PER2, LSM4, SQSTM1, ENSG00000283627, PTPRM, UBE2F, SWAP70, CEP76, PSTPIP1, ENSG00000275348, MPHOSPH9, DNAJC17, HAR1B,
MIR22HG, MEF2D, SLC26A4, TRIP10, ENSG00000263884, AC016751.1, ENSG00000234177, AQR, AC133106.1, SP3, LRATD1, JAK2, CLK2, TRIM22, EPB41L4B, RUVBL2, RIMOC1, LINC01635, FAM20C, ENSG00000227371, MIA2-AS1, FBXO24, MIR7973-2, PHF7, ENSG00000273129,
SNX31, MIR5690, NCOA1, TP53INP2, ADGRL1-AS1, PALLD, MTND4LP1, ENSG00000262619, ENSG00000280270, KARS1, KLHDC1, LINC03007, ANGPT2, UBE2I, AC096536.2, ENSG00000197376, AL499627.1, ARHGEF17-AS1, BNIP2, ENSG00000250771, AC021422.1, POLR1C, LOC105371083, ENSG00000251011, LINC00547,
CYBA, ENSG00000273189, ENSG00000251291, PSMB9, MIR155HG, CD1D, AC004702.1, AC104984.2, AC009139.1, SVEP1, RNU6-961P, RN7SL688P, PTPDC1, MBD1, CKAP2, RPL32, ACSS2, B4GALT4, LINC02733, LOC101928093, BSCL2, FXYD5, ENSG00000241991, ST18-AS3, CSTB,
ENSG00000230990, DMAC2L, CLEC12B, ARFGEF2, IPO13, MYL6B-AS1, FCAR, LOC102724768, AL162171.1, MYCL, ENSG00000234281, RNA5SP131, ENSG00000225138, ENSG00000281039, OSGIN1, ZNF263, TRNP1, ENSG00000258539, CDIN1, H3C7, BECN1, CLCN7, SLC44A1, ENSG00000224616, MOK,
DYNLL2, SIDT2, CHD1, DPY19L3, LOC100421646, MT1F, GSDMD, NSL1, FAM86DP, ENSG00000267319, GTSE1-DT, ENSG00000273217, NABP2, ZFP36L1, RBM12B-DT, SCO1, SNORA18, LINC01779, ENSG00000173366, ZNF474, BZW1-AS1, RSPH3, RHEBL1, POLR1H, DPRXP4,
UXT-AS1, NATD1, AL390195.2, ENSG00000261496, ZMIZ2, POLR3G, ENSG00000273432, FGF5, PGBD4, LY6G5C, KLHL4, RPL24, RNU6-561P, ENSG00000273763, LINC02149, CAV2-DT, NEURL1B, C1orf122, PTOV1-AS1, ZNF416, CHCHD10, SPTA1, SIRAL1, RDH10, NHLRC1,
GIT2, AC096736.1, TMEM129, EIPR1, UBE2I-AS1, ENSG00000235084, ENSG00000283590, VIP, MTCO3P47, ENSG00000227018, TTC16, TMEM131L, MIF4GD-DT, STK40, PDCD6IP, FAABTP, ANKRD46, MIR4273, FAM156A, FBXO27, DALRD3, RNF222, LRRC63, MSMO1, SARS1,
NRN1L, GFRAL, ENSG00000280852, MAPKBP1, RNU5A-1, FAR2-AS1, ZNF419, SH2D5, ENSG00000249378, GTF3C1, ENSG00000258964, C1orf74, IQCF2, FAM86HP, TBX3, ZNF318, DOT1L, PDCD4, SH2D3A, ENSG00000267120, RIBC2, ENSG00000239523, STK17B, LIPT2-AS1, ENSG00000258764,
UICLM, ENSG00000235032, ANKRD55-AS1, EHD4, NEU3, PLEKHA1, AC011747.2, EI24, ENSG00000279786, RNU6-1067P, BCAS3, ENSG00000229016, S1PR3, ZNF775, UFD1-AS1, AL449266.1, FAM110C, TRIM68, AC011481.1, PIBF1, RNF126, NFKBID, LOC100420119, EARS2, AC012358.3,
ENSG00000239332, AC026770.1, DUSP28, SBF1P1, ETAA1, AL160291.1, TRBJ1-6, IKZF5, SLC10A4, BAK1, NSMCE1-DT, FBF1, MYL6B, RALGPS2, ENSG00000277602, ZNF248, ZNF816-ZNF321P, DZIP1L, SEMA6A-AS2, TRIM55, RNASE7, SLCO5A1, KRTAP13-2, ENSG00000260571, MLKL,
TNFRSF11B, CARD11, EXOC3L4, LOC101928450, ENSG00000223768, FMR1-AS1, AP000781.1, ZNF836, ZBTB43, SPRY2, AP2B1, AP004609.1, PGD, SPRYD3, RPP25L, AC073263.1, MIR6854, GALNS, SLC5A8, BCAP31, FGFR3, TGILR, ENSG00000282827, KPTN, ENSG00000238153,
AC027288.1, TIE1, TRAJ20, LINC02798, MRPL57P3, ANGEL1, ENSG00000186184, ANKRD40, PRPF40B, ENSG00000259304, RNA5SP30, SLC25A17, CFAP77, LINC01203, ABCC3, CTSH, TAF4, MEA1, AC021016.3, PPP1R15A, NPY1R, ENSG00000225806, MAGIX, CASP9, RPL23AP80,
ENSG00000235371, NDUFA11, MRPL28, ENSG00000279393, LINC01342, DISC1, ADCY7, ENSG00000250330, SYCE2, LINC00457, DIMT1, LINC02950, PPP4R1, AC025162.1, MRPS18B, GPCPD1, THUMPD3, ENSG00000258655, TLCD4, ST8SIA2, NONO, ACTC1, USP38-DT, KIDINS220, ZNF43,
SLC39A1, ZNF268, ENSG00000259521, HCG27, RN7SL408P, DYRK2, ENSG00000250256, CDC37L1-DT, AC104458.1, OAZ3, CT69, PDLIM3, TRIM56, AC083801.2, NOCT, CDH22, DEF8, AC023300.1, ST18, RPL29, AC022113.1, ENSG00000253605, SAMMSON, RNA5SP492, ANKRD36,
MIR302C, ZC3H14, PPDPF, SALL2, BRD1, BRD9, STXBP5L, ENSG00000279076, ENSG00000230337, C20orf96, ENSG00000249084, BZW2, ENSG00000226240, DCAF8, NUDT14, EQTN, RBM14, BCAT1, MIR3661, LOC107986837, SRP19, SIM2, AF230666.2, SATB2, WEE1,
ESD, GPBP1L1, GRID1-AS2, ENSG00000270850, BCL2L11, SMIM31, AC068790.7, CD38, ENSG00000213025, ID1, NUDT4, FAM133B, DCTN6, RNU6-1326P, VAMP2, GJC3, TAT-AS1, AL122125.1, SEMA6D-AS2, SPTLC3, PIN4, ZNF19, AC010198.1, ZNF85, ZNF532,
AC100830.2, TCEA2, SLC22A14, ENSG00000213310, ZDHHC9, ADGRA3, MT-TK, GGA3, RN7SKP33, MAFB, SNORA63, CFAP65, LINC01132, CYP51A1-AS1, MDM4, GALM, ENSG00000230918, SLC12A2-DT, TRMT11, CDCA8, DOP1A, ENSG00000268858, EPCAM, MIR3160-1, AC027307.1,
ADGRL1, ZNF613, TMEM53, ERGIC3, CLK3, CLCN3, JAM2, MIR3126, MPV17, OCRL, TARDBPP2, ENSG00000256725, SLC25A33, EEF1A1P24, ARHGEF19, SLC22A17, B4GALT2, HAUS1, MNS1, ENSG00000270728, LIFR-AS1, RPL7AP47, MIR4645, DNAH12, SEMA5A,
ZHX3, AL358472.3, DYNAPP2, INTS3, PRSS57, PLA2G6, HOXB3, RPF2, RNA5SP379, LINC02593, NCOA6, LOC124900886, AL583803.1, LOC124900306, AC114956.1, WDR83OS, METTL26, TLCD2, NME2, MIR4495, UPK1A, LINC02217, BCL7C, LYPD3, VTRNA1-3,
MTERF3, ENSG00000254610, ENSG00000274197, ENSG00000224666, ZNF8-DT, MYO9A, ENSG00000231648, ARC, ACAP1, BCYRN1, AC017002.1, CCR1, ZNF644, ENSG00000275693, DYNLT2, CD1B, DIAPH3, C5orf22, SLC35E1, ENSG00000226068, PABIR3, MIDEAS, ARPC1A, AHI1-DT, LOC124900428,
PRKCH-AS1, BOLL, ENSG00000237073, IQGAP2, ENSG00000215838, ARHGAP19-SLIT1, SGMS1, TLE3, MAML2, AL133387.1, CD59, AC004771.3, ENSG00000239659, CMAS, AL512598.1, COL6A1, AC103843.1, B3GNT2, TCF24, MAPKAPK5, GASK1B-AS1, MTBP, ZNF57, RPLP0P2, CCDC78,
PKD1, NBR1, ENSG00000227120, AC053503.5, ENSG00000182814, CRYZL1, LAMA3, LPP, VAMP4, IFIT1, RAPH1, MIR6892, ENSG00000258566, EIF3H, MIR1289-1, AC010967.2, MICU1, DOK1, RN7SL167P, TSNAX, SMAD5, AP000894.4, CPEB2, EHHADH, SP100,
SEPTIN8, IL10, ADA, SLC9A5, ENSG00000228917, SMN2, ENSG00000228328, MARCOL, ENSG00000252569, ATP6V1F, GCK, EDDM13, RNF113A, SPTLC1, AL158817.1, HAUS5, MED15, PVR, ENSG00000251301, MGAT4C, LINC02868, TNF, AP005136.3, NRSN2, MAP4K3,
PRRT3-AS1, RNA5S12, TLE5, RN7SKP156, PSMA3-AS1, SH3GLB1, FBXL2, AC063977.6, INO80B-WBP1, SSTR5-AS1, ENSG00000228340, MIR17HG, LOC124901509, ZNF761, C2, MINDY1, TMEM144, LINC01954, LOC124900453, RNF182, AC119427.1, ENSG00000231711, RAB6D, AC097372.1, MRPL11,
ZNF816, MAP3K9-DT, CDON, RPL19P4, AL139099.1, ENSG00000069712, MAP1LC3A, PADI3, SZRD1, ZNF350, ENSG00000259712, DDX46, EIF4B, SNX2P1, MBOAT7, SACK1D, SCNN1G, ENSG00000120709, RELB, RPS23P5, LSM10, ENSG00000259374, OR9G1, TMPRSS6, JAKMIP2-AS1,
FER, MIR6821, KDM1B, PCYT2, ZNF75A, SCUBE2, FZD4, LOC105378305, REX1BD, TDP2, AL513185.1, LINC00174, CIART, EMC10, RPL21P7, METTL17, RBMX, ZMPSTE24, ENSG00000272692, Y_RNA, ATAD3B, LARP4B, ENSG00000227492, CEACAM6, RNU4-41P,
ASPA, LINC02742, ENSG00000224614, FASTKD5, ID3, AC092958.2, GPN1, AC005256.1, ENSG00000279268, AL731555.1, GAS2L1, PACS2, KCNIP1, SNORD101, MYCBP, HACD2, MLEC, ENSG00000256044, ABCA17P, HAVCR1, EPS15-AS1, CCDC28B, NPAS3, AC135279.4, ENSG00000261832,
SLC7A2, ZNF382, ENSG00000216753, CEP70, ZSWIM3, CADM1, MFF, FAM13A, NDUFC1, AC007496.1, ZBTB7B, RNU6-1158P, MIPEPP3, RFX1, DHRS2, HPF1, ABCD4, CDYL, TRBV6-6, TIAM1-AS1, ZNF441, ENSG00000206120, UTS2B, ZBTB37, RNU5A-8P,
LAMP5, ENSG00000228593, ARL16, RPS6KA4, MAP2K1, ZNF337, WDR36, NAV2-AS4, ENSG00000259709, RNF40, RGS9BP, ENSG00000255315, AC083880.1, NAA30, ENSG00000256861, COMMD8, ENSG00000237553, LINC01285, TYMS, ENSG00000251550, GET3, SSR2, SMIM24, LNX2, AC099542.1,
MMP15, CEP131, OAZ2, ENSG00000224031, RPL32P1, ENSG00000258290, AL121790.1, LDLR, MIR137HG, AC025946.1, AC063962.1, ENSG00000152926, ARIH2OS, PAXIP1, ENSG00000253677, AP000892.1, NAP1L4, ENSG00000235748, UBXN4, RN7SKP2, LOC124906142, RNF157-AS1, HNRNPH3, PHTF1, KRT10,
FLVCR1, ENSG00000225813, PIGO, AC068413.1, RIDAP1, ENSG00000253390, RPF1, CACFD1, STXBP1, JUND, GZMM, AL353708.1, FAM124A, PHLDA2, STON2, C8A, RNU6-263P, Z94721.1, TRIM2, MPRIP, TNPO2, SRRM5, ENSG00000200895, DDB2, ENGASE,
TNNT1, DCAKD, GUSBP11, MYO18B, CLCN4, P2RY1, MMUT, COL7A1, RPL5P16, SDCCAG8, TBCEL, AC079336.1, CHRM3, ZBBX, SRP14-DT, POU3F2, ENSG00000272772, ENSG00000247311, LTBP2, DCAF4, RN7SKP276, PCK1, KIF20A, LOC105371757, ENSG00000279015,
SLC13A2, CLBA1, PSMA3, ILK, SLC30A6-DT, WHAMMP4, AL445430.2, JTB-DT, SLC25A30, TWF1, CKS2, RNU1-103P, GNAO1-DT, ACTMAP, MRPS11, RNU1-108P, ENSG00000239911, RPL39L, AL022328.1, LOC124906377, RNA5SP292, ATP6V0A1, RBM22P4, ACTRT3, AC008269.2,
LOC124900562, ENSG00000254973, ZNF169, ENSG00000279803, AAR2, ENSG00000158747, ENPP2, NRARP, NLRC3, MIR4435-1, FDX1, PRMT2, NF1, ENSG00000205955, LONP1, AL772337.2, ENSG00000196951, MST1, RN7SKP125, ENSG00000248092, AC064836.3, ENSG00000270604, HTR2B, ZBTB14, ABITRAM,
ZNF540, MIDN, SLC25A29, ENSG00000242337, ENSG00000241228, SLC30A9, PCDH12, RRP12, HMBOX1, EPHX1, SNORC, NEK2-DT, UBA6-DT, KIAA0586, RPL30P3, MT-TH, TMEM131, AC027045.2, CIT, FHIT, RNU5A-7P, GRAMD2B, CD101-AS1, ENSG00000271402, TPRN,
IER5L, SLC5A2, THBS1, LINC01895, ENSG00000254860, CYP4F22, MON1A, ENSG00000250508, RRP7A, RAB21, MT-TN, ZNF470-DT, ENSG00000277830, ULK4, HSDL2, NAGPA-AS1, POSTN, CRPPA, TACC2, OR10V1, SAV1, LINC02205, TMPO, PFKFB3-AS1, PAX2,
SPICE1, HBP1, ABCA3, PAPOLG, ENSG00000255141, FAM86C2P, SEPTIN9-DT, RUFY1, RASA1, CREM, GTSE1, AIMP2, DDX5, OTOP2, ETV3, ENSA, CWF19L2, TMC7, COQ4, SRRM2, ENSG00000187653, MIR3650, TSPAN17, RAD54B, NIPA1,
BTBD18, PEX6, BUD31, RN7SL499P, DCLRE1B, RPL7A, AL020996.1, TCIRG1, CFAP99, TENT5A, ENSG00000238166, RAB11FIP1, BCAT2, PDCL, LINC01444, C19orf47, BIRC6, ENSG00000267475, AC008667.1, MIR6068, PAX5, TXLNG, SYS1-DBNDD2, HDAC11, KY,
SLC12A1, TGFBI, IL33R, RIC8A, ENSG00000264300, SLC17A8, UBE3D, LOC107985020, AC048344.4, MEIS1, ZNF717, AC007922.1, ENSG00000268061, MIR4729, ENSG00000226756, CASZ1, VPS51, ENSG00000261475, MIR609, GLRA2, MYO16, SULT6B1, SMAD1, GTF3C5, C15orf62,
MTND1P35, ENSG00000238058, LMBR1L, IWS1, ENSG00000176183, KLHDC2, AC025165.5, MAST2, DOK5, BBS1, ENSG00000197182, C2orf76, COL1A2, ENSG00000203497, KLHDC3, LOC100419812, DENND1C, ENSG00000239828, ABCB9, RAB3GAP1, MTCL1, SLC23A2, DCLK1, TSPAN19, PEX5L-AS2,
AC105137.2, ENSG00000232824, ENSG00000235044, GALNT7, ZNF431, LOC124900237, TMEM8B, AC051619.8, MYG1, MFSD8, VTCN1, AC012313.9, PIP4K2B, EXOSC1, ENSG00000258325, RAB15, ELOA3D, CCDC137, ICE2, RN7SKP119, ZNF827, BLOC1S6, PLIN2, ADGRL2, LCIIAR,
ILF3-DT, DMC1, TRIM45, ATP5MF, TTYH3, FAM111A, HNRNPH2, ENSG00000251273, LOC105370941, SEPHS2, ZFP91, CACNA1D, ZIC5, H1-4, ENSG00000271335, KIAA1143, PELI1, HES6, ENSG00000258380, LINC03009, CLPP, SBNO2, TIMM10B, ZNF764, LINC00616,
ENSG00000248764, HNRNPL, FNTB, KLHL32, ESS2, LINC01354, CMIP, PCOLCE, AL049594.1, TAB3, SLITRK1, CPEB3, LOC100419293, RPLP2, ZNF219, LINC02980, RABGGTA, IGBP1, INO80D, SNX14, SART1, AL354977.1, TMEM132A, RSRC1, ENSG00000265401,
CHKA, ENSG00000282527, RNU6-892P, MLH3, RN7SL333P, BBS7-DT, ENSG00000237263, ZNF300, RN7SKP110, GPATCH8, ICAM4, ENSG00000281566, TOP1, CD27, ERLIN1, ATMIN, CAVIN1, MIR4493, EIF3G, C2CD2, AC134682.1, UGDH, SIL1, ENSG00000247699, ENSG00000230339,
CXCL8, ENSG00000267268, RLF, AP2A2, RAPGEF3, AC112220.2, MEGF6, RN7SL519P, PCDHA6, ABLIM2, SIK3, DBI, AL353600.1, ENSG00000260443, RPS29P20, COXFA4L2, AKAP19, CA2, MIRLET7I, CD248, SNRNP25, SLC7A6, ENSG00000274680, ENSG00000283224, PUDP,
PCDHB14, AC008972.1, GLT8D1, ZBTB4, CD34, AVPR1A, MYOT, ENSG00000257355, PSMC6, NTRAS, LPIN3, ASPH, TRIM46, LRP4-AS1, TRAF1, AGER, ENSG00000271025, ENSG00000228704, ERMARD, LRRC7, RNU6ATAC2P, ARFGAP1, ENSG00000270954, MED23, TAF8,
FFAR2, BBOX1-AS1, ENSG00000261067, AC068205.1, CCDC112, ENSG00000264714, SORL1-AS1, ITSN1, RNU6-518P, CNTRL, STYK1, GLO1, AC012317.1, PUS3, SLC52A3, HK2-DT, GPR85, SPATA1, ENSG00000279193, ENSG00000279489, ME1, NFAT5, PLS3, MTAP, ANKRD13D,
CTTN, VPS35, FEZ2, NOXA1, LINC02716, ACKR2, ENSG00000229922, ADAMTS17, ADRA2A, RNU7-1, GALNTL6, GMPR, STAG3, NXT1, RNU6-1160P, ENSG00000278040, ENSG00000236269, FAM193B, ENSG00000223745, ENSG00000255513, RPL6, AC099541.1, ENSG00000251171, MIR548X2, CD70,
FARSA, ENSG00000258989, SORT1, TRIM16L, LINC02912, CCND3, AC003087.1, PHLPP1, DLG1-AS1, KBTBD11-AS1, ENSG00000271002, DIXDC1, TM2D1, DTD1, ZNF32, RNU6-218P, DFFA, SLC9A3-OT1, LOC101927413, DMBT1, SNHG5, SNORD28, RAP1GDS1, ECI2-DT, ZFAND6,
ZNF286B, MTND3P21, ENSG00000204904, CD74, ME3, LINC02862, ENSG00000230731, AC068759.1, ENSG00000258159, B4GALT1, MIR103B1, FZD6, CD7, NIPBL, TOP3B, BROX, MIR6803, HCFC1, DPYD, NOP10, EID2B, C10orf113, WDR59, TXNIP, ENSG00000237530,
TYW1B, MED20, SLCO4A1, SPN, MTMR7, MBD3L1, KRTAP2-4, TMEM14B-DT, CPLX4, AP001596.1, IL12A, SNED1, C12orf57, ENSG00000253318, KAZALD1, ENSG00000238285, AC111152.2, RNF122, LRRC36, ADAMTS10, SLC37A3, ANKRD37, CST7, SLC29A3, RAB13,
BIN2, CCRL2, TICRR, SMARCC1, TUT7, ICMT, AC005520.5, HMCES, AL138995.1, ENSG00000273654, PPM1G, RAB23, DNAJC21, ENSG00000227593, AL136985.2, RNF34, ENSG00000224460, LYPLAL1-DT, PROK2, Z82244.2, ZNF670-ZNF695, CCT7P2, ENSG00000230641, CACUL1, AL031710.2,
MIR3142, REEP5, AC091096.1, ILF2, RPL21P24, VIM-AS1, AC090679.2, ENSG00000141979, SNORD42B, AMD1, MACROD2-IT1, ENSG00000274173, SST, NAALADL2, SMG1P3, HNRNPCP8, PHC2, YY1AP1, CRH, SMPD4, ENSG00000279040, ENSG00000228323, AC108482.1, ENSG00000260479, LDHA,
GCSAM, CARD8-AS1, LINC01753, PA2G4, ATP2A1-AS1, ENSG00000204670, PPP1R1C, DCLRE1A, ERCC6, RUNX2, HEPACAM2, VCP, AC106052.1, IL5RA, CCDC196, CNP, ENSG00000183514, MIR6508, AC093206.1, DLX1, MVD, BTG3, LOC107984948, IK, CNKSR1,
MPDZ, POLQ, LINC02068, LRP5L, HMGCL, PRICKLE4, ERP29, ENSG00000261485, OPA1, TRAF7, PIK3C2A, GDF1, MNMIP1, AL049775.3, CAMK2D, LINC00680, SNORA21, SOX9-AS1, NT5C2, LOC124900440, NR0B2, KIAA1586, LINC01623, LAMTOR3, CIRBP,
LINC02026, CARS2, LINC00575, ERO1B, AC005776.2, TCEANC, RNU6-358P, PSCA, ALOX5AP, RMRP, SIRT2, ELF3, RPL7P57, ATOX1, SFXN2, ARG1, ENSG00000234336, SETD5, AC024361.3, AC005614.1, UTP25, COX6C, POLE4P1, ENSG00000265698, VAV2,
PRH1-PRR4, TRIM6, HMGN1, HOATZ, TAOK3, SNORD58B, PALS2, ADAD1, ENSG00000203307, ENSG00000255568, SLC29A1, ZBTB33, GARRE1, HTR1D, SQOR, RPL7AP5, VAT1, RADIL, SIMC1, STT3B, ANKRD53, DHRS7B, ARGFX, AC097641.2, SPAG9,
LYSET, TIGD6, ZNF507, LATS1, DNAH5, ENSG00000270255, PELO, PPP6R2, FA2H, EGR1, SEZ6, MATCAP2, CKMT2-AS1, HOMER2, AC068473.5, LINC00670, AOAH, ZNF444, RPS7P1, FAIM, ENSG00000238199, ENSG00000254842, TEDC2-AS1, SEL1L3, NPIPB2,
THRA, TMEM107, ENSG00000259130, RPL14, ENSG00000277715, ENSG00000280379, TOX2, NIPSNAP1, RN7SL473P, RNF213-AS1, ENSG00000186301, AC118553.1, NT5DC1P2, CRMP1, VAV3-AS1, TSPEAR, RPL14P3, AP001062.2, PLPP3, MOGS, AC104187.1, ENSG00000275054, WDR5, BUD13, HSPE1,
SLC39A9, AP3M2, CCNH, LRRC27, AC116337.3, MOCS3, ITGA7, ENSG00000268267, AC012307.1, UBE2D1, GOLGA4-AS1, PITPNM3, ENSG00000235491, HSD11B1L, SHC4, LOC102723305, PLCD3, AC009403.2, WDR70, AC008080.3, PPP2R5A, CSNK1A1, LZIC, ACOT2, MRM3P2,
XRCC6P2, AKAP17A, RPL34P18, ENSG00000279781, RPL37A-DT, MIR200CHG, AL590867.1, NAPGP1, COA3, ENSG00000266824, ENSG00000251572, TTC28, CCNF, LOC100421468, FAM157A, CTLA4, TMEM200B, GDPD3, ENSG00000232412, NICN1, TBCB, LOC124903629, SHOC1, CNOT2, DIAPH1-AS1,
UBLCP1, ACSM3, CNN3, NUTM2B-AS1, PNPT1, MAP3K14, MINAR1, MTIF2, ENSG00000206417, KLHL21, RRS1, ENSG00000236957, EHF, ENSG00000259685, ZNF839, RBMS3-AS2, TMEM270, CD2AP, AMZ1, ENSG00000279689, MAN1A1, AC009320.1, LOC100421870, ENSG00000242242, SMC1B,
ENSG00000228536, LINC01169, FBXW11P1, NAA16, HLA-B, CASP3, ECHDC1, TBXAS1, LOC124905119, HECTD4, CCDC97, CNTN6, QSOX1, PACRG, MIR4733, AL391863.2, AC005736.2, MPZL2, AC092611.2, BHLHE40-AS1, PPP6R1, ARPC5L, PSMD9, GALNT2, TMEM135,
CCNE1, KCNK12, HERC5, CDC14A, GEMIN6, POU5F1P4, CSAD, ENSG00000243494, ENSG00000178082, ENSG00000249352, AL031432.3, TDRD10, WNK4, STX12, LOC730098, ENSG00000249421, IGHV6-1, AC005486.1, GDF5, ITGA5, NIN, SLIT1, RGS3, CD5, RNY3P9,
TM9SF2, GANC, GTF2A1-AS1, ENSG00000276576, BOLA1, TESPA1, ENSG00000278621, ZBTB49, ARHGAP35, C11orf98, INAVA, NAB2, ENSG00000177418, NCKIPSD, WARS2, TRAK1, SEPTIN2, ZNF282, RPL7AP74, BMF, STXBP3, PRKCZ, RPS6P10, CNBD1, MKRN2OS,
NDUFB9, CETN3, LINC02285, ARB2A, RASL11B, ENSG00000280046, LAMP1, INF2, LINC01778, POGLUT3, ITGA1, AC116366.1, PRSS58, IQGAP3, PRPH, RNY1P10, GUK1, AC019193.2, LINC00373, NCEH1, RUSF1, CRIPT, INPP5A, CXCR1, DCTD,
NKAP, AC006581.1, RNF224, ENSG00000240875, AGPAT1, ATXN7L2, CMTR1, ZFPM1, MBNL3, ENSG00000279665, ENSG00000267661, MRPL37, TRCR1, LINC03023, MTREX, IL17RA, ENSG00000280453, AC108752.1, ALG12, CLEC12A, AC090607.5, ENSG00000267446, DLL3, LRRC46, ENSG00000259080,
C11orf52, ENSG00000275103, KRTDAP, RNF139-DT, SCARB2, STT3A-AS1, NDUFB4P2, LAMC2, LASP1, FOXJ1, RAD50, BTNL8, NEU1, CCDC28A, RPL31P24, UBAP1, ENSG00000231424, ZNF503-AS1, KLHL22, TSSK4, RSU1, ENSG00000224277, FBP1, AQP5-AS1, AC090844.2,
BTAF1, RBM43, TMEM269, DYNLL1P6, NIBAN3, ENSG00000204709, ENSG00000270578, ITGB7, PRR18, RNA5S17, ENSG00000270619, AL137060.3, TMEM167B, RBBP5, SOWAHD, ZSCAN25, USP47, SCIRT, CS, RNA5SP212, MATR3, SFMBT1, PDCD6IPP2, PPP4R3B, ODAD4,
ENSG00000231280, MIR4703, FAM117B, HRGP1, AC104984.1, AC092422.1, SLC45A4, AC135507.1, LINC01853, LINC02541, RAB11AP1, PRF1, RPL35AP37, YES1, ENSG00000248347, PKD2L2, SRP9, IRAK2, LINC02800, 7SK, CENPQ, MIR4754, LOC124902453, H2BC15, LRRTM2,
AC018521.2, NAV1, ERLEC1, RNU6-497P, BARHL1, FGD5, LMNB1-DT, RABEP2, COMMD7, GRB2, NSD3, C11orf65, SERPINB2, NUP50, MIR4704, LOC101928188, ENSG00000274430, RNVU1-6, LIF-AS1, ZBED3-AS1, ZNF174, PSG7, RNU6-658P, C9orf43, LRP8
